GO term: tissue kallikrein-kinin cascade
Species: Mus musculus
Database: Gene Ontology annotations
Description: A series of reactions that takes place outside the cell initiated by the action of tissue (glandular) kallikreins on low molecular weight kininogen in response to tissue damage. Tissue kallikreins are present in glandular tissues and their fluids, such as the salivary glands, sweat glands, pancreas, and kidney. The ultimate products of the tissue kallikrein-kinin cascade include kallidin and bradykinin, agents known to induce smooth muscle contraction, vasoconstriction, and increased vascular permeability.
Identifier: GO:0002255
Synonyms: glandular kallikrein-kinin cascade
Parent terms: is a kinin cascade
Aspect: biological process
Evidence codes: IMP mutant phenotype

Genes annotated directly (1):
- Klk1b1 (kallikrein 1-related peptidase b1): acts upstream of or within, IMP PMID:11226291; IMP PMID:11282893
